Organism: Homo sapiens
Source: Probes & Drugs

Targets (4):
- OPRD1 (opioid receptor delta 1): cellular pActivity 5.58
- OPRM1 (opioid receptor mu 1): cellular pActivity 6.38
- OPRK1 (opioid receptor kappa 1): cellular pActivity 6.46
- OPRL1 (opioid related nociceptin receptor 1): cellular pActivity 7.27

Compound: PD179490
